Apod
Mus musculus, miEAA, miRTarBase mature

microRNAs (8):
mmu-miR-1195, mmu-miR-483-5p, mmu-miR-3059-5p, mmu-miR-3089-5p, mmu-miR-546, mmu-miR-338-3p, mmu-miR-709, mmu-miR-298-5p
